Organism: Mus musculus
Source: DIANA-TarBase v9

Targets supported by HITS-CLIP (1):
Pdlim5

microRNA: mmu-miR-3094-3p
